abnormality of limb bone morphology
Homo sapiens, Harmonizome dataset GWASdb SNP-Phenotype Associations

Any abnormality of bones of the arms or legs. (Human Phenotype Ontology, HP_0002813)

Link: http://jjwanglab.org/gwasdb/gwasdb2/gwasdb2/go_trait/HP:0002813
Set type: phenotype
Association: gene-phenotype associations by manual GWAS curation
Measurement: genetic association by data aggregation from genome-wide association and other genetic association studies

Genes (365):
HLA-DRA, IL23R, STAT4, TSBP1, LPP, ATG16L1, NOTCH4, TNXB, BLTP1, OTUD3, ATXN2, ITGAM, HLA-DPA1, ERBB3, BAG6, TAP2, MCCD1, CARINH, HLA-F-AS1, EHMT2, CLEC16A, HLA-DMB, C2, NAA25, CD58,
NKX2-3, ETS1, CTSH, HLA-DQA2, HLA-DQB2, HLA-DRB4, IL13, EVI5, TAGAP, ZGPAT, CFB, TRAF1, TNFRSF1A, TNFSF14, AHI1, TNPO3, LACC1, BTNL2, PUS10, TNIP1, HLA-DQA1, TNFAIP3, GSDMB, CEP43, MST1,
MMEL1, BACH2, GLIS3, ANKRD55, CD86, SIRPG, IL2RA, HLA-DMA, CCR6, CD69, IFIH1, PRKD2, CYP24A1, METTL1, CDSN, PSORS1C1, POU5F1, CTLA4, CBLB, STAT3, SP140, PTPN2, TNFSF15, TCF19, SLC30A7,
KIF1B, BANK1, RNF5, BRD2, NCOA5, SPRED2, PPT2, CDKAL1, ZMIZ1, STAT2, LOC100506459, ITLN1, JAZF1, INAVA, ATXN2L, AGAP2, HORMAD2, SBNO2, DHX16, ICOSLG, AGER, TIMMDC1, MALT1, CD247, CD6,
IGF2, PHRF1, DKKL1, MAPK1, ZNF767P, SKAP2, ICOS, RNASEL, HLA-DPB1, PXK, PLEK, PVT1, ARHGAP31, CD40, CLECL1, CD226, SPATA2, MPV17L2, MERTK, C6orf15, ADAD1, SLC15A2, UBASH3A, BATF, CIMAP1B,
IL7R, CTNNA3, MLANA, ZFP90, LOC100506047, SLC44A4, IL17REL, MACIR, FAM107A, HLA-F, RPS6KB1, KCNMA1, ZBTB46, MANBA, SOX5, PRRC2A, HSPA1L, WHR1, MGAT5, EPS15L1, SKIC2, HCG22, HACE1, PRKRA, SPEF2,
LOC100294145, NELFE, SAE1, AK5, SUMF1, MSH5, MPHOSPH9, MYNN, SNHG28, TMEM39A, CLSTN2, SYK, GRB10, ARHGEF10, GPC5, PVR, ZNF433, KIF21B, VAV2, TRIM31, KANK1, MUCL3, LINC01551, ASAP1, PDZRN4,
CSMD1, LEKR1, NDFIP1, DNAJB11, RAPGEF5, RPL5, RREB1, RELN, FCRL3, NRXN1, MOG, C1GALT1, ALPK2, TRIM2, EGFL6, CHST12, PLCL2, NLRP11, CARMIL1, SLC24A3, TIAM1, TOGARAM2, TLL1, PCSK5, YWHAG,
MET, AXDND1, OPCML, TG, KPNB1, IL12A, LOC100506023, NCKAP5, GPR75-ASB3, SAMD12, VTI1A, POPDC3, POU2F3, FHIT, DDX39B, IMMP2L, HSDL1, ETV6, CDH18, PCDH7, DYSF, DIPK1A, ELMO1, ERBB4, PHACTR2,
HS6ST3, TRIM10, HDAC9, SDCBP2, NXN, TBC1D4, CLDN14, RNF213, PARD3B, TNKS, SMAD3, EFNA5, APBB1IP, MCTP2, CNDP2, GRM7, DGKQ, DPPA2, PKIA, HEMK1, RBMS3, CCHCR1, MAML3, GATC, CYFIP1,
NKAIN2, ALDH1A2, EVA1A, HSD17B2, CD300A, ZNF423, NSD1, CASK, COL27A1, SLIT3, NPHS2, DENND1A, ERG, TGFBR3, LRRC4C, PSORS1C2, ANKRD26P3, GRIK1, NRG1, GALNT17, CTNND2, STX8, E2F5, MAGEB10, TNP2,
RBFOX1, TRAPPC9, ST6GALNAC3, LOC388210, CACNA2D1, CPVL, MUC22, PTCHD1-AS, CPE, KSR2, ARHGEF12, CADM2, MUC21, SYN3, ZBTB20, CRACD, CPNE4, AACS, RIN2, BABAM2, ARHGEF3, TRIM26, ASB3, APOM, DNAAF4,
A2ML1, PLXNA2, CNTN6, ROBO2, OSBP2, NCF4, IL6, EPHA6, SFSWAP, LOC158435, RPS6KA1, ARHGAP17, PPP3CA, ZFP69, IL7, RAB3B, HNRNPLL, RRP1B, ALK, ARMC9, GFI1, AGBL1, KDM4C, TSPAN16, IRAK2,
GRIK4, GIMAP1-GIMAP5, DSCAML1, NOL10, TENM4, CENPM, AGPAT1, CHODL, RSPO2, NPAS3, C1QB, SUSD3, DOCK2, SORBS2, CADPS2, FBXO32, USP8, HPGDS, DNM3, LRRK1, UNC5B, PTGER3, CTNNA2, ICAM3, PDZD2,
CDH11, TTYH2, IL12RB2, HAPLN1, COL25A1, PAK5, TAFA1, MXD1, HDGFL3, DIAPH1, CYB5B, LOC440600, KLRB1, DSCAM, STK39
